Organism: Homo sapiens
Source: Harmonizome
Anatomical structure and cell type biomarker annotations from the HuBMAP ASCT+B tables, augmented with RNA-seq coexpression data from ARCHS4

Heart_CT1_endothelial cell: CDH5, PECAM1, VWF
Brain_CT2_Epen 65: DTHD1, FGFR3, TNC
Brain_CT2_Chrp 80: HS3ST3A1
Brain_CT2_Per 21: COXFA4L2, RERGL
Brain_CT2_Chrp 79: ABCA4, POU2AF1, TRPV4
Brain_CT2_Chrp 82: GPNMB, TTR
Brain_CT2_Chrp 77: FOLR1, SERPINF1
Brain_CT2_Chrp 76: PLP1, ST18
Eye_CT2_Horizontal Cell: CALB1, LHX1, ONECUT1, ONECUT2
Brain_CT2_Chrp 81: C1QTNF5, HPD
Brain_CT2_VendVC 16: MECOM, TRPM6
Brain_CT2_VendPLVAP 13: CD93, PLVAP, STAB1, VWF
Skin_CT1_Neuron: CRCP
Brain_CT2_CA4 198: COL5A2, CTXND1, EYS
Brain_CT2_CA4 192: ATP10A, CASR, ITGA4
Brain_CT2_CA4 196: CERKL, DOCK2, FLI1, ITGA4, WIPF1
Brain_CT2_CA4 194: BBLN, HOPX, RPL26
Brain_CT2_CA4 195: COL5A2, HHIP, ITGA4, NPNT
Brain_CT2_CA4 191: NTS, ST18
Brain_CT2_CA4 193: HHIP, SCGN, SLC47A1
Brain_CT2_Splat 373: LHX2, PDGFD, SHOX2, TCF7L2
Brain_CT2_Amex 160: NPFFR2, PLEKHG4B, PTGER3
Brain_CT2_LRL 316: ADAMTS20, BTNL9, EYA2
Fallopian tube_CT1_CD4+ T-cell: CD2, CD247, CD3D, CD3E, TRBC1
Eye_CT3_OFF Bipolar cell: HCN1
Pancreas_CT2_B lymphocyte: CD19, KRT20, PTPRC
Liver_CT1_Conventional DC 2: CD1A, CD1C, CD1E, MPEG1, RNASE6
Spleen_CT1_Plasmacytoid Dendritic Cell: CLEC4C, IL3RA, NRP1
Knee_CT2_Fibrocartilage Chondrocyte 2: CTHRC1, IGFBP5, PRG4
Brain_CT2_Splat 386: HOXB3, NR4A2, TACR3

Collection: HuBMAP ASCT+B Augmented with RNA-seq Coexpression
